Relations of Homo sapiens ZKSCAN4 in MSigDB transcription factor motif sets, through Pathway Commons

ZKSCAN4 has its expression controlled by POU1F1.